Relations of Homo sapiens PAICS in curated interaction databases, through Pathway Commons

PAICS interacts with AAR2 (BioGRID) [PMID 28515276]; ABCC1 (BioGRID) [PMID 26344197]; ACE2 (BioGRID) [PMID 36057605]; ACP1 (BioGRID) [PMID 28675297]; ACTC1 (BioGRID) [PMID 30890647]; ACTG1 (BioGRID) [PMID 35831314]; ACTR2 (BioGRID) [PMID 35271311]; ADSL (BioGRID) [PMID 26344197]; AGR2 (BioGRID) [PMID 30575818]; AHCY (IntAct) [PMID 28877994]; AHNAK (BioGRID) [PMID 35831314]; AIMP2 (BioGRID) [PMID 35546148]; ANKRD55 (BioGRID) [PMID 31620119]; AP2S1 (BioGRID) [PMID 35271311]; AR (BioGRID) [PMID 32814769]; ARF1 (BioGRID) [PMID 26344197]; ARHGEF10 (BioGRID) [PMID 33961781]; ASNS (BioGRID) [PMID 26344197]; ASS1 (BioGRID) [PMID 26344197]; ASXL1 (BioGRID) [PMID 36180891]; ASXL2 (BioGRID) [PMID 36180891]; ASXL3 (BioGRID) [PMID 36180891]; ATF1 (BioGRID) [PMID 25192599]; ATG16L1 (BioGRID) [PMID 30196744]; ATIC (BioGRID) [PMID 26344197].
PAICS interacts with ATXN3 (BioGRID) [PMID 30455355]; BAG1 (BioGRID) [PMID 34428256]; BAP1 (BioGRID) [PMID 35446349]; BIRC3 (BioGRID) [PMID 30948266]; BRCA1 (BioGRID) [PMID 26831064]; BRD4 (BioGRID) [PMID 31239290]; CALCOCO2 (BioGRID) [PMID 33545068]; CALD1 (BioGRID) [PMID 35831314]; CCNA1 (IntAct) [PMID 17353931]; CCNF (BioGRID) [PMID 36114006]; CDC34 (BioGRID) [PMID 29564676]; CDC37 (IntAct/BioGRID) [PMID 32296183]; CDC73 (BioGRID) [PMID 27462432]; CDH1 (BioGRID) [PMID 25468996]; CDK13 (BioGRID) [PMID 36736316]; CDK2 (BioGRID) [PMID 21319273]; CEP76 (IntAct/BioGRID/HPRD) [PMID 16189514]; CFTR (IntAct) [PMID 31324722, 36012204]; CHD3 (IntAct/BioGRID/HPRD) [PMID 16169070]; CHEK2 (IntAct/BioGRID) [PMID 23178491]; CHMP4B (BioGRID) [PMID 31586073]; CLPP (BioGRID) [PMID 31536960]; CNBP (BioGRID) [PMID 35271311]; COL11A1 (BioGRID) [PMID 31536960]; COL6A1 (BioGRID) [PMID 31536960].
PAICS interacts with CRY1 (BioGRID) [PMID 25756610]; CRY2 (BioGRID) [PMID 25756610]; CTTN (IntAct/BioGRID) [PMID 28877994, 35831314]; CUL3 (IntAct/BioGRID) [PMID 21145461, 35563538]; CUL4A (BioGRID) [PMID 30945288]; DAZAP1 (BioGRID) [PMID 26344197]; DDRGK1 (BioGRID) [PMID 32807901]; DGKE (IntAct/BioGRID) [PMID 17353931]; DLD (IntAct/BioGRID) [PMID 29128334]; DLST (IntAct/BioGRID) [PMID 29128334]; DNAJC2 (BioGRID) [PMID 35271311]; DNM1L (IntAct/BioGRID) [PMID 29128334]; DOCK8 (IntAct/BioGRID) [PMID 32203420]; DOT1L (BioGRID) [PMID 35850772]; EFTUD2 (BioGRID) [PMID 28515276]; EIF1B (IntAct) [PMID 17353931]; EIF6 (IntAct/BioGRID) [PMID 17353931]; EMC1 (BioGRID) [PMID 27342126]; EMC2 (BioGRID) [PMID 27342126]; EPB41 (IntAct/BioGRID) [PMID 17353931]; ETFA (BioGRID) [PMID 26344197]; EYA4 (BioGRID) [PMID 28675297]; FAF1 (BioGRID) [PMID 28443643]; FARSB (BioGRID) [PMID 22863883]; FGD5 (BioGRID) [PMID 33762435].
PAICS interacts with FKBP4 (BioGRID) [PMID 35831314]; FKBP5 (BioGRID) [PMID 35831314]; FLNA (BioGRID) [PMID 35831314]; FN1 (IntAct/BioGRID) [PMID 19738201]; FNDC3A (BioGRID) [PMID 32963011]; FOLR1 (BioGRID) [PMID 34185411]; FTSJ1 (IntAct) [PMID 17353931]; FUS (BioGRID) [PMID 25192599]; FXR1 (IntAct/BioGRID) [PMID 21653829]; FXR2 (IntAct/BioGRID/HPRD) [PMID 16189514, 19060904, 21653829]; GABARAPL1 (IntAct/BioGRID) [PMID 20562859, 29149599]; GABARAPL2 (IntAct/BioGRID) [PMID 20562859, 29149599]; GART (BioGRID) [PMID 22939629, 26344197]; GBF1 (BioGRID) [PMID 31519766]; GET4 (BioGRID) [PMID 35831314]; GINS4 (BioGRID) [PMID 22939629]; GLOD4 (BioGRID) [PMID 26344197]; GLRX5 (BioGRID) [PMID 26344197]; GNAS (IntAct/BioGRID) [PMID 17353931]; H2BC10 (IntAct/BioGRID) [PMID 25281560]; H2BC4 (IntAct/BioGRID) [PMID 25281560]; H2BC6 (IntAct/BioGRID) [PMID 25281560]; H2BC7 (IntAct/BioGRID) [PMID 25281560]; H2BC8 (IntAct/BioGRID) [PMID 25281560]; HEXIM1 (BioGRID) [PMID 29845934].
PAICS interacts with HLA-B (IntAct/BioGRID) [PMID 17353931]; HNRNPA1L2 (IntAct/BioGRID) [PMID 26496610]; HNRNPDL (BioGRID) [PMID 35831314]; HNRNPL (BioGRID) [PMID 35831314]; HNRNPM (BioGRID) [PMID 35831314]; HSPA1A (BioGRID) [PMID 32687490]; HSPA1B (BioGRID) [PMID 32687490]; HSPA4 (BioGRID) [PMID 31536960]; HSPA7 (BioGRID) [PMID 32687490]; HSPA8 (BioGRID) [PMID 32687490]; HSPB1 (BioGRID) [PMID 26344197]; HSPE1 (BioGRID) [PMID 26344197]; HUWE1 (BioGRID) [PMID 25147182]; IMPA2 (BioGRID) [PMID 26344197]; JUN (IntAct) [PMID 25609649]; KAT6A (BioGRID) [PMID 36180891]; L3MBTL2 (IntAct/BioGRID) [PMID 25416956, 26871637]; LCOR (IntAct) [PMID 35914814]; LGALS9 (BioGRID) [PMID 31995728]; LINC00632 (BioGRID) [PMID 36527092]; LNX1 (IntAct/BioGRID/HPRD) [PMID 16189514, 32296183]; LRRK2 (IntAct) [PMID 31046837]; MAP1LC3B (IntAct/BioGRID) [PMID 20562859, 29149599, 33545068]; MAP1LC3C (BioGRID) [PMID 29149599]; MAP2K2 (IntAct/BioGRID) [PMID 32707033].
PAICS interacts with MAP3K7 (IntAct/BioGRID) [PMID 32707033]; MAPK13 (IntAct) [PMID 19135240]; MAPT (IntAct) [PMID 35063084]; MCC (IntAct/BioGRID) [PMID 17353931]; MCM2 (BioGRID) [PMID 25963833]; MDP1 (BioGRID) [PMID 28675297]; ME2 (BioGRID) [PMID 31536960]; MED4 (IntAct/BioGRID) [PMID 25281560]; MEN1 (BioGRID) [PMID 35850772]; MIF (BioGRID) [PMID 26344197]; MOB3C (BioGRID) [PMID 37536630]; MOB4 (IntAct/BioGRID) [PMID 16169070]; MSX2 (BioGRID) [PMID 35356984]; MTMR14 (BioGRID) [PMID 28675297]; MYC (IntAct/BioGRID) [PMID 27107014, 29467282, 36424410]; MYLK (IntAct/BioGRID) [PMID 32707033]; MYLK4 (IntAct/BioGRID) [PMID 32707033]; NAPA (IntAct) [PMID 28877994]; NAPG (IntAct) [PMID 28877994]; NBR1 (BioGRID) [PMID 33545068]; NCF1 (IntAct/BioGRID) [PMID 30833792]; NDUFV1 (BioGRID) [PMID 22939629]; NEK7 (IntAct/BioGRID) [PMID 32707033]; NIF3L1 (IntAct/BioGRID) [PMID 19060904]; NR2C2 (BioGRID) [PMID 30463901].
PAICS interacts with NTRK1 (BioGRID) [PMID 25921289]; NUDCD1 (IntAct) [PMID 29021621]; NUDT18 (IntAct/BioGRID/HPRD) [PMID 16189514, 19060904]; OTUB1 (IntAct) [PMID 26752685]; PAGE4 (BioGRID) [PMID 32698014]; PARP1 (BioGRID) [PMID 35013556]; PCBP1 (BioGRID) [PMID 26344197, 35831314]; PDIA3 (BioGRID) [PMID 35831314]; PER2 (BioGRID) [PMID 35122331]; PFAS (BioGRID) [PMID 26344197]; PHB1 (BioGRID) [PMID 27025967]; PHGDH (IntAct) [PMID 28877994]; PHPT1 (BioGRID) [PMID 28675297]; PIAS2 (IntAct/BioGRID) [PMID 32296183]; PIH1D1 (BioGRID) [PMID 28515276]; PILRA (IntAct/BioGRID) [PMID 32296183]; PINK1 (BioGRID) [PMID 31300519]; PKLR (BioGRID) [PMID 26344197]; PKM (BioGRID) [PMID 26344197]; PLEC (BioGRID) [PMID 35831314]; PLEKHA4 (BioGRID) [PMID 31091453]; PLEKHA7 (IntAct) [PMID 28877994]; POLR2G (IntAct/BioGRID) [PMID 26496610]; PPA1 (BioGRID) [PMID 35831314]; PRDX1 (BioGRID) [PMID 35831314].
PAICS interacts with PRDX2 (BioGRID) [PMID 26344197]; PRDX4 (BioGRID) [PMID 31536960]; PREP (BioGRID) [PMID 35831314]; PRKAG1 (IntAct/BioGRID) [PMID 21988832]; PRKCSH (BioGRID) [PMID 22863883]; PRKCZ (IntAct/BioGRID) [PMID 32707033]; PRKN (BioGRID) [PMID 32929329, 35256949, 35509820]; PRMT1 (BioGRID) [PMID 34728620]; PSMC4 (IntAct/BioGRID) [PMID 17353931]; PTP4A1 (BioGRID) [PMID 28675297]; PTP4A2 (BioGRID) [PMID 28675297]; PTPN12 (BioGRID) [PMID 28675297]; PUM1 (BioGRID) [PMID 22939629]; PYCR1 (BioGRID) [PMID 31536960]; PYCR2 (BioGRID) [PMID 31536960]; QRICH1 (BioGRID) [PMID 22863883]; RAD54L2 (IntAct/BioGRID) [PMID 32296183]; RANBP9 (BioGRID) [PMID 34383978]; RBM39 (BioGRID) [PMID 28302793]; RECQL4 (BioGRID) [PMID 29229926]; RIN3 (IntAct/BioGRID) [PMID 32552912]; RIPK4 (IntAct/BioGRID) [PMID 32707033]; RNF4 (IntAct/BioGRID) [PMID 32296183]; RPAP1 (BioGRID) [PMID 22939629]; RPIA (BioGRID) [PMID 26344197].
PAICS interacts with RPN1 (IntAct) [PMID 28877994]; RPRD1B (IntAct) [PMID 28877994]; RPSA (IntAct) [PMID 28877994]; RPTOR (BioGRID) [PMID 25940091]; RRBP1 (IntAct) [PMID 28877994]; RRM1 (BioGRID) [PMID 35831314]; RSPRY1 (IntAct) [PMID 28877994]; RUFY1 (BioGRID) [PMID 36282215]; SAFB (IntAct) [PMID 28877994]; SAMHD1 (BioGRID) [PMID 31797533]; SAR1B (BioGRID) [PMID 35271311]; SDC4 (IntAct) [PMID 28877994]; SEC13 (IntAct) [PMID 28877994]; SEC23A (IntAct) [PMID 28877994]; SEC23B (IntAct) [PMID 28877994]; SEC24C (IntAct) [PMID 28877994]; SEH1L (IntAct) [PMID 28877994]; SEMA7A (IntAct) [PMID 28877994]; SEPHS1 (IntAct) [PMID 28877994]; SEPTIN2 (IntAct) [PMID 28877994]; SEPTIN7 (IntAct) [PMID 28877994]; SERPINH1 (IntAct/BioGRID) [PMID 28877994, 35831314]; SET (IntAct/BioGRID) [PMID 22863883, 28877994]; SETD1A (IntAct) [PMID 28877994]; SF1 (IntAct) [PMID 28877994].
PAICS interacts with SFPQ (IntAct) [PMID 28877994]; SGF29 (IntAct) [PMID 28877994]; SGK1 (IntAct) [PMID 17353931]; SGTA (IntAct) [PMID 28877994]; SH3GL1 (IntAct) [PMID 28877994]; SH3GL3 (IntAct/BioGRID) [PMID 31980649]; SH3KBP1 (IntAct) [PMID 28877994]; SHC1 (IntAct/BioGRID) [PMID 31980649]; SHKBP1 (IntAct) [PMID 28877994]; SHMT1 (BioGRID) [PMID 26344197]; SIPA1L3 (IntAct) [PMID 28877994]; SIRT7 (BioGRID) [PMID 22586326]; SLBP (IntAct) [PMID 28877994]; SLC25A13 (HPRD) [PMID 16169070]; SLC2A3 (BioGRID) [PMID 31536960]; SMARCD1 (IntAct/BioGRID) [PMID 21988832]; SMN1 (IntAct) [PMID 28877994]; SMN2 (IntAct) [PMID 28877994]; SMTN (IntAct) [PMID 28877994]; SNRNP70 (IntAct) [PMID 28877994]; SNW1 (IntAct) [PMID 28877994]; SNX9 (IntAct) [PMID 28877994]; SORBS1 (IntAct) [PMID 28877994]; SORBS2 (IntAct) [PMID 28877994]; SPINT1 (IntAct) [PMID 28877994].
PAICS interacts with SPTAN1 (IntAct) [PMID 28877994]; SPTBN1 (IntAct) [PMID 28877994]; SQSTM1 (IntAct/BioGRID) [PMID 28877994, 33545068]; SRC (IntAct) [PMID 28877994]; SRRM2 (IntAct) [PMID 28877994]; SRRT (IntAct) [PMID 28877994]; SSR1 (IntAct) [PMID 28877994]; STAU1 (BIND) [PMID 15680326]; STIP1 (BioGRID) [PMID 33239621]; STOML2 (IntAct) [PMID 28877994]; STON2 (IntAct) [PMID 28877994]; STUB1 (BioGRID) [PMID 22939629]; SUPT5H (BioGRID) [PMID 22863883]; SWAP70 (BioGRID) [PMID 22863883]; SYNCRIP (BioGRID) [PMID 35831314]; TACC3 (BioGRID) [PMID 22939629]; TERF1 (IntAct/BioGRID) [PMID 21044950]; TGOLN2 (BioGRID) [PMID 35696571]; TIMP2 (IntAct) [PMID 17353931]; TIPARP (BioGRID) [PMID 35439318]; TKT (BioGRID) [PMID 26344197]; TMEM177 (BioGRID) [PMID 22939629]; TP53BP1 (BioGRID) [PMID 22990118]; TRAF6 (IntAct/BioGRID) [PMID 17353931]; TRIM25 (IntAct/BioGRID) [PMID 22810585, 29117863].
PAICS interacts with TRIM67 (BioGRID) [PMID 36215168]; TTC1 (BioGRID) [PMID 22939629]; TXNRD1 (BioGRID) [PMID 35831314]; U2AF2 (BioGRID) [PMID 26641092]; UBE2B (BioGRID) [PMID 22939629]; UBE2I (BioGRID) [PMID 32296183]; UBE2M (BioGRID) [PMID 28581483]; UBE3A (BioGRID) [PMID 31329371]; UBQLN2 (BioGRID) [PMID 30442662]; UFL1 (BioGRID) [PMID 32807901]; UFM1 (BioGRID) [PMID 26344197]; UGP2 (BioGRID) [PMID 26344197]; UNK (BioGRID) [PMID 22939629]; VCAM1 (IntAct) [PMID 22623428]; VIRMA (BioGRID) [PMID 29507755]; WARS1 (BioGRID) [PMID 35831314]; WTAP (IntAct/BioGRID) [PMID 29507755]; WWOX (BioGRID) [PMID 24550385]; YAP1 (BioGRID) [PMID 25796446]; YWHAB (BioGRID) [PMID 35271311]; ZBTB18 (IntAct/BioGRID) [PMID 36414381]; ZMYM2 (IntAct/BioGRID) [PMID 32296183]; ZNRD2 (BioGRID) [PMID 22939629]; ZPR1 (BioGRID) [PMID 22939629]; ZRANB1 (BioGRID) [PMID 35944360].